# porphyria

Organism: Caenorhabditis elegans
Source: Alliance of Genome Resources disease annotations
Evidence codes: IEA electronic annotation

An inherited metabolic disorder that involves certain enzymes in the heme bio-synthetic pathway resulting in the overproduction and accumulation of the porphyrins.

Associated genes (2):
- T04A8.7 (1,4-alpha-glucan branching enzyme): implicated via orthology, IEA based on Agbe (Dme)
- aco-1 (Cytoplasmic aconitate hydratase): implicated via orthology, IEA based on Irp-1A (Dme)

Further genes annotated to more specific terms (12):
- D2030.2 (ATP-dependent Clp protease ATP-binding subunit clpX-like, mitochondrial)
- fecl-1 (FErroChelatase-Like)
- gspd-1 (Glucose-6-phosphate 1-dehydrogenase)
- gst-10 (Glutathione S-transferase P 10;glutathione transferase)
- gst-23 (Glutathione S-transferase)
- K07A3.3 (ATP-dependent Clp protease ATP-binding subunit clpX-like, mitochondrial)
- T25B9.1 (Aminotransferase class I/classII large domain-containing protein)
- wht-1 (ABC transporter ATP-binding protein/permease wht-1)
- wht-2 (ABC transporter domain-containing protein)
- wht-4 (ABC transporter domain-containing protein)
- wht-5 (ABC transporter domain-containing protein)
- wht-7 (ABC transporter domain-containing protein)

Identifier: DOID:13268
Synonyms: disorder of porphyrin and hem metabolism; disorder of porphyrin metabolism; hematoporphyria; porphyrias; porphyrin disorder; porphyrin disorders
Parent terms: is a inherited metabolic disorder
Child terms with annotated genes: cutaneous porphyria (1); acute porphyria (12); Hepatic Porphyrias (11)
